multivesicular body membrane (GO:0032585)
Homo sapiens, miEAA, GO Annotations indirect mature

microRNAs (262):
hsa-miR-3646, hsa-miR-555, hsa-miR-1304-3p, hsa-miR-30a-5p, hsa-miR-6500-3p, hsa-miR-4726-3p, hsa-miR-15b-5p, hsa-miR-192-3p, hsa-miR-548g-5p, hsa-miR-3170, hsa-miR-31-3p, hsa-miR-7106-5p, hsa-miR-2467-5p, hsa-miR-940, hsa-miR-133a-3p, hsa-miR-4470, hsa-miR-3678-3p, hsa-miR-1225-3p, hsa-miR-504-5p, hsa-miR-6808-5p, hsa-miR-4644, hsa-miR-4254, hsa-miR-1247-3p, hsa-miR-6807-5p, hsa-miR-1273h-5p,
hsa-miR-493-5p, hsa-miR-339-5p, hsa-miR-450a-1-3p, hsa-miR-181a-2-3p, hsa-miR-183-5p, hsa-miR-6732-3p, hsa-miR-5007-5p, hsa-miR-4524a-3p, hsa-miR-1233-3p, hsa-miR-17-5p, hsa-miR-6806-3p, hsa-miR-6838-5p, hsa-miR-7160-5p, hsa-miR-4432, hsa-miR-548s, hsa-miR-4797-5p, hsa-miR-6864-3p, hsa-miR-153-5p, hsa-miR-615-3p, hsa-miR-2276-3p, hsa-miR-4698, hsa-miR-134-5p, hsa-miR-887-5p, hsa-miR-4763-5p, hsa-miR-4778-3p,
hsa-miR-3926, hsa-miR-3622b-3p, hsa-miR-124-3p, hsa-miR-4999-5p, hsa-miR-548f-5p, hsa-miR-4684-5p, hsa-miR-6780a-3p, hsa-miR-500a-3p, hsa-miR-6890-5p, hsa-miR-4279, hsa-miR-26b-5p, hsa-miR-6779-5p, hsa-miR-7152-5p, hsa-miR-1292-3p, hsa-miR-16-1-3p, hsa-miR-215-5p, hsa-miR-3928-5p, hsa-miR-544b, hsa-miR-6893-5p, hsa-miR-6758-5p, hsa-miR-548o-3p, hsa-miR-371b-5p, hsa-miR-181a-5p, hsa-miR-3134, hsa-miR-654-5p,
hsa-miR-424-5p, hsa-miR-16-5p, hsa-miR-7977, hsa-miR-3672, hsa-miR-155-5p, hsa-miR-484, hsa-miR-888-5p, hsa-miR-3913-5p, hsa-miR-181c-5p, hsa-miR-4659b-3p, hsa-miR-6854-5p, hsa-miR-93-5p, hsa-miR-582-3p, hsa-miR-4308, hsa-miR-6502-3p, hsa-miR-95-5p, hsa-miR-4478, hsa-miR-3190-5p, hsa-miR-5586-3p, hsa-miR-6856-5p, hsa-miR-455-3p, hsa-miR-3924, hsa-miR-3943, hsa-miR-4649-3p, hsa-miR-4485-5p,
hsa-miR-1537-5p, hsa-miR-411-5p, hsa-miR-6751-3p, hsa-miR-4722-5p, hsa-miR-2467-3p, hsa-miR-195-5p, hsa-miR-6748-3p, hsa-miR-4768-3p, hsa-miR-6883-5p, hsa-miR-5699-3p, hsa-miR-4284, hsa-miR-6890-3p, hsa-miR-4718, hsa-miR-6832-5p, hsa-miR-541-3p, hsa-miR-1199-5p, hsa-miR-149-3p, hsa-miR-548ae-3p, hsa-miR-3065-3p, hsa-miR-7854-3p, hsa-miR-6516-5p, hsa-miR-340-5p, hsa-miR-122-3p, hsa-miR-1827, hsa-miR-1256,
hsa-miR-582-5p, hsa-miR-3182, hsa-miR-5587-5p, hsa-miR-133b, hsa-miR-129-5p, hsa-miR-1-3p, hsa-miR-432-5p, hsa-miR-6787-3p, hsa-miR-485-5p, hsa-miR-6765-3p, hsa-miR-548aq-3p, hsa-miR-4468, hsa-miR-6499-3p, hsa-miR-34c-3p, hsa-miR-548aj-5p, hsa-miR-6778-3p, hsa-let-7b-5p, hsa-miR-5582-3p, hsa-miR-1228-5p, hsa-miR-377-5p, hsa-miR-30b-3p, hsa-miR-181b-5p, hsa-miR-6764-5p, hsa-miR-6799-5p, hsa-miR-548t-5p,
hsa-miR-15a-5p, hsa-miR-6895-3p, hsa-miR-1281, hsa-miR-141-5p, hsa-miR-7847-3p, hsa-miR-6086, hsa-miR-6847-3p, hsa-miR-4293, hsa-miR-34b-3p, hsa-miR-548ah-3p, hsa-miR-3662, hsa-miR-548j-3p, hsa-miR-10b-5p, hsa-miR-6849-3p, hsa-miR-596, hsa-miR-616-5p, hsa-miR-31-5p, hsa-miR-30c-1-3p, hsa-miR-3689b-3p, hsa-miR-192-5p, hsa-miR-30c-2-3p, hsa-miR-3617-3p, hsa-miR-6741-3p, hsa-miR-6134, hsa-miR-10a-5p,
hsa-miR-4728-5p, hsa-miR-4775, hsa-miR-3609, hsa-miR-548x-3p, hsa-miR-3622a-3p, hsa-miR-125b-5p, hsa-miR-27b-3p, hsa-miR-548ah-5p, hsa-miR-6855-5p, hsa-miR-193b-3p, hsa-miR-6894-3p, hsa-miR-497-5p, hsa-miR-4480, hsa-miR-1323, hsa-miR-3614-5p, hsa-miR-6513-5p, hsa-miR-4693-3p, hsa-miR-4638-5p, hsa-miR-7162-3p, hsa-miR-3606-5p, hsa-miR-181d-5p, hsa-miR-591, hsa-miR-3202, hsa-miR-8082, hsa-miR-4795-3p,
hsa-miR-6884-5p, hsa-miR-183-3p, hsa-miR-383-3p, hsa-miR-4452, hsa-miR-4433a-3p, hsa-miR-548x-5p, hsa-miR-6840-3p, hsa-miR-3919, hsa-miR-6785-5p, hsa-miR-373-5p, hsa-miR-193a-3p, hsa-miR-548am-3p, hsa-miR-1307-3p, hsa-miR-3613-3p, hsa-miR-193b-5p, hsa-miR-505-5p, hsa-miR-1915-3p, hsa-miR-6818-3p, hsa-miR-8055, hsa-miR-6780a-5p, hsa-miR-4421, hsa-miR-9-5p, hsa-miR-3120-3p, hsa-miR-4303, hsa-miR-127-5p,
hsa-miR-7850-5p, hsa-miR-500b-3p, hsa-miR-4487, hsa-miR-4262, hsa-miR-4756-3p, hsa-miR-548aj-3p, hsa-miR-6880-5p, hsa-miR-4306, hsa-miR-6501-3p, hsa-miR-4286, hsa-miR-6760-3p, hsa-miR-4697-3p, hsa-miR-6851-5p, hsa-miR-6788-5p, hsa-miR-6830-5p, hsa-miR-32-3p, hsa-miR-8064, hsa-miR-4533, hsa-miR-3929, hsa-miR-4534, hsa-miR-3912-5p, hsa-miR-3689d, hsa-miR-3122, hsa-miR-3689c, hsa-miR-185-5p,
hsa-miR-186-5p, hsa-miR-223-3p, hsa-miR-126-5p, hsa-miR-3689a-3p, hsa-miR-24-3p, hsa-miR-665, hsa-miR-6740-3p, hsa-miR-4659a-3p, hsa-miR-548az-5p, hsa-miR-7113-5p, hsa-miR-335-5p, hsa-miR-593-3p
